microRNA: hsa-miR-4455
Species: Homo sapiens
Database: DIANA-TarBase v9

Targets supported by HITS-CLIP (10):
ANXA5 ATIC CTSB DOCK10 MAEA MSANTD3 MT-ND1 PHC3 SPG11 UBC
